TOM1L2
Homo sapiens, miEAA, miRTarBase mature

microRNAs (26):
- hsa-miR-105-5p
- hsa-miR-130b-3p
- hsa-miR-148b-3p
- hsa-miR-186-3p
- hsa-miR-19b-3p
- hsa-miR-224-5p
- hsa-miR-26b-5p
- hsa-miR-3161
- hsa-miR-3714
- hsa-miR-371a-5p
- hsa-miR-371b-5p
- hsa-miR-372-5p
- hsa-miR-373-5p
- hsa-miR-3943
- hsa-miR-4313
- hsa-miR-4446-5p
- hsa-miR-4728-3p
- hsa-miR-4755-5p
- hsa-miR-5003-5p
- hsa-miR-5006-3p
- hsa-miR-513b-3p
- hsa-miR-548an
- hsa-miR-616-5p
- hsa-miR-670-5p
- hsa-miR-7853-5p
- hsa-miR-8075
